GOBP_VASCULAR_PROCESS_IN_CIRCULATORY_SYSTEM
Mus musculus, MSigDB 2026.2.Mm, GO biological process

vascular process in circulatory system

Exact source: GO:0003018

Members (280):
Abcb1a, Abcb1b, Abcc1, Abcc2, Abcc8, Abcc9, Abcg2, Abcg3, Abl1, Abr, Ace, Acta2, Adcy6, Adcyap1, Add3, Adm, Adora1, Adora2a, Adora2b, Adra1a, Adra1b, Adra1d, Adra2a, Adra2b, Adra2c,
Adrb1, Adrb2, Adrb3, Ager, Agt, Agtr1a, Agtr1b, Agtr2, Ahr, Akap12, Akt1, Alox5, Amot, Angpt1, Apln, Apoe, Arhgap35, Arhgap42, Arpin, Asic2, Atg5, Atp1a2, Atp2b1, Avp, Avpr1a,
Avpr1b, Avpr2, Bbs2, Bcr, Bdkrb2, Bloc1s6, Bmp6, Bmpr2, C2cd4a, C2cd4b, C3, Cacna1c, Cacna1g, Calca, Calhm5, Capn1, Casr, Cav1, Cbs, Ccl4, Cd36, Cd38, Cdh5, Ceacam1, Cftr,
Chga, Chrm3, Cldn5, Comp, Cps1, Ctnnbip1, Cx3cl1, Cxcr2, Cyp2j5, Cysltr1, Dbh, Ddah1, Dock4, Dock5, Drd1, Drd5, Dusp5, Ece1, Edn1, Edn2, Edn3, Ednra, Ednrb, Egfr, Ehf,
Esr2, Ext1, Ext2, F2r, F2rl1, Faah, Fabp5, Fam3a, Fbn1, Fermt2, Fga, Fgb, Fgfbp3, Fgg, Flvcr2, Foxc1, Foxc2, G6pdx, Gch1, Gclc, Gclm, Gja1, Gja5, Gm45837, Gper1,
Gpr4, Gpx1, Grip2, Grk2, Gucy1a1, Hif1a, Hmgcr, Hrh1, Hrh2, Htr1a, Htr1b, Htr1d, Htr2a, Htr2b, Htr2c, Htr7, Icam1, Ifnb1, Il18, Ins1, Ins2, Irag1, Itga1, Itga4, Itga9,
Itgb1, Itgb1bp1, Kat2b, Kcna5, Kcnj8, Kcnma1, Kcnmb1, Kdr, Klf2, Klk1b1, Kng1, Kng2, Lcn10, Lep, Lrp1, Manf, Map2k1, Mas1, Mfsd2a, Mgll, Mkks, Mmp2, Mrgprd, Mtnr1b, Myl9,
Mylk, Nos1, Nos3, Nppa, Nppb, Npr1, Npr3, Npy1r, Nr3c1, Ocln, Oxgr1, Oxtr, P2rx1, P2rx4, P2ry1, P2ry2, Pde3a, Pde5a, Pdgfb, Pecam1, Per2, Pla2g6, Plec, Plekha7, Plod3,
Plvap, Ppard, Prkaa1, Prkg1, Ptger2, Ptger3, Ptgir, Ptgs1, Ptgs2, Ptk2, Ptp4a3, Ptpn11, Ptprj, Ptprm, Ramp2, Rap1gds1, Rbfox2, Ren1, Rgs2, Rhoa, Rock1, Rock2, S100a1, Sbp, Sbpl,
Scarb1, Scnn1b, Scpep1, Sell, Serpinf2, Sh3gl2, Shc1, Sirt1, Slc16a2, Slc1a5, Slc22a1, Slc22a2, Slc22a5, Slc27a1, Slc27a4, Slc2a1, Slc5a1, Slc5a6, Slc6a4, Slc8a1, Slit2, Smad6, Smpd3, Smtnl1, Snta1,
Sod1, Sod2, Sod3, Spry1, Src, Stub1, Svep1, Tacr1, Tacr2, Tbxa2r, Tbxas1, Tgfb1, Tgfbr3, Tjp1, Tjp2, Tjp3, Tnf, Trpa1, Trpm4, Trpv1, Trpv4, Ucn, Uts2, Uts2b, Uts2r,
Vegfa, Vstm4, Wdr35, Zdhhc21, Zeb2
